Endomyocardial Fibrosis
Homo sapiens, Harmonizome dataset CTD Gene-Disease Associations

Link: http://ctdbase.org/detail.go?type=disease&acc=MESH:D004719
Set type: disease
Association: gene-disease associations by manual literature curation
Measurement: association by literature curation

Genes (104):
- ADRB1 (adrenoceptor beta 1)
- TGFB1 (transforming growth factor beta 1)
- AGT (angiotensinogen)
- COL3A1 (collagen type III alpha 1 chain)
- ACE2 (angiotensin converting enzyme 2)
- NPPB (natriuretic peptide B)
- NPPA (natriuretic peptide A)
- FASLG (Fas ligand)
- BAX (BCL2 associated X, apoptosis regulator)
- EDN1 (endothelin 1)
- REN (renin)
- AGTR1 (angiotensin II receptor type 1)
- CCL2 (C-C motif chemokine ligand 2)
- PPARGC1A (PPARG coactivator 1 alpha)
- CASP3 (caspase 3)
- MMP9 (matrix metallopeptidase 9)
- IL6 (interleukin 6)
- TNF (tumor necrosis factor)
- RELA (RELA proto-oncogene, NF-kB subunit)
- BCL2 (BCL2 apoptosis regulator)
- ACTA2 (actin alpha 2, smooth muscle)
- ACE (angiotensin I converting enzyme)
- MMP2 (matrix metallopeptidase 2)
- CCN2 (cellular communication network factor 2)
- GJA1 (gap junction protein alpha 1)
- VEGFA (vascular endothelial growth factor A)
- VCAM1 (vascular cell adhesion molecule 1)
- NCF1 (neutrophil cytosolic factor 1)
- SERPINE1 (serpin family E member 1)
- RYR2 (ryanodine receptor 2)
- NOS3 (nitric oxide synthase 3)
- ATP2A2 (ATPase sarcoplasmic/endoplasmic reticulum Ca2+ transporting 2)
- AGTR2 (angiotensin II receptor type 2)
- HMOX1 (heme oxygenase 1)
- ADIPOQ (adiponectin, C1Q and collagen domain containing)
- NOS2 (nitric oxide synthase 2)
- MAPK1 (mitogen-activated protein kinase 1)
- AKT1 (AKT serine/threonine kinase 1)
- BDKRB2 (bradykinin receptor B2)
- PPARG (peroxisome proliferator activated receptor gamma)
- TIMP2 (TIMP metallopeptidase inhibitor 2)
- MYH7 (myosin heavy chain 7)
- PTGS2 (prostaglandin-endoperoxide synthase 2)
- NOX4 (NADPH oxidase 4)
- TIMP1 (TIMP metallopeptidase inhibitor 1)
- SOD2 (superoxide dismutase 2)
- NFKB1 (nuclear factor kappa B subunit 1)
- TP53 (tumor protein p53)
- MAPK3 (mitogen-activated protein kinase 3)
- NPHS1 (NPHS1 adhesion molecule, nephrin)
- CAT (catalase)
- BCL2L1 (BCL2 like 1)
- SOD1 (superoxide dismutase 1)
- TLR4 (toll like receptor 4)
- IL10 (interleukin 10)
- COL1A1 (collagen type I alpha 1 chain)
- EDNRA (endothelin receptor type A)
- NFE2L2 (NFE2 like bZIP transcription factor 2)
- MAPK9 (mitogen-activated protein kinase 9)
- IGF1 (insulin like growth factor 1)
- SLC2A4 (solute carrier family 2 member 4)
- GATA4 (GATA binding protein 4)
- PPARA (peroxisome proliferator activated receptor alpha)
- FN1 (fibronectin 1)
- IL1B (interleukin 1 beta)
- COL4A1 (collagen type IV alpha 1 chain)
- NR3C2 (nuclear receptor subfamily 3 group C member 2)
- LEP (leptin)
- ADRB2 (adrenoceptor beta 2)
- IFNG (interferon gamma)
- ICAM1 (intercellular adhesion molecule 1)
- CDKN1A (cyclin dependent kinase inhibitor 1A)
- ABCB1 (ATP binding cassette subfamily B member 1)
- G6PD (glucose-6-phosphate dehydrogenase)
- FOS (Fos proto-oncogene, AP-1 transcription factor subunit)
- VIM (vimentin)
- ALB (albumin)
- ANGPT2 (angiopoietin 2)
- IL1A (interleukin 1 alpha)
- FASN (fatty acid synthase)
- SMAD3 (SMAD family member 3)
- EPO (erythropoietin)
- CYBA (cytochrome b-245 alpha chain)
- KNG1 (kininogen 1)
- CYBB (cytochrome b-245 beta chain)
- ANGPT1 (angiopoietin 1)
- POSTN (periostin)
- UCP3 (uncoupling protein 3)
- GPX3 (glutathione peroxidase 3)
- MAPK8 (mitogen-activated protein kinase 8)
- F3 (coagulation factor III, tissue factor)
- UCP2 (uncoupling protein 2)
- SPP1 (secreted phosphoprotein 1)
- PRKCD (protein kinase C delta)
- ADRB3 (adrenoceptor beta 3)
- CASP9 (caspase 9)
- PLAU (plasminogen activator, urokinase)
- NOS1 (nitric oxide synthase 1)
- NR3C1 (nuclear receptor subfamily 3 group C member 1)
- HSPA5 (heat shock protein family A (Hsp70) member 5)
- PRKCA (protein kinase C alpha)
- SMAD2 (SMAD family member 2)
- CD36 (CD36 molecule (CD36 blood group))
- APP (amyloid beta precursor protein)
